Organism: Homo sapiens
Source: Enrichr library Rummagene transcription factors
Set type: gene sets mined from supplementary tables of open-access papers
Resource: https://rummagene.com/

Genes (17):
- ATF3 (activating transcription factor 3)
- BTG3 (BTG anti-proliferation factor 3)
- CEBPB (CCAAT enhancer binding protein beta)
- CXCL10 (C-X-C motif chemokine ligand 10)
- DUSP2 (dual specificity phosphatase 2)
- DUSP4 (dual specificity phosphatase 4)
- FOSL1 (FOS like 1, AP-1 transcription factor subunit)
- HBEGF (heparin binding EGF like growth factor)
- ICAM1 (intercellular adhesion molecule 1)
- IL6 (interleukin 6)
- INHBA (inhibin subunit beta A)
- KLF6 (KLF transcription factor 6)
- LIF (LIF interleukin 6 family cytokine)
- PHLDA2 (pleckstrin homology like domain family A member 2)
- TNF (tumor necrosis factor)
- TNFRSF9 (TNF receptor superfamily member 9)
- YRDC (yrdC N6-threonylcarbamoyltransferase domain containing)

Gene set: PMC8819293-CAS-113-684-s008.docx-0-MYC MYC
Study: PMC8819293
